Organism: Homo sapiens
Source: Enrichr library Jensen DISEASES
Set type: genes associated with a disease
Resource: http://diseases.jensenlab.org/

Genes (11):
- UROD (uroporphyrinogen decarboxylase)
- FECH (ferrochelatase)
- UROS (uroporphyrinogen III synthase)
- HPX (hemopexin)
- CFAP20 (cilia and flagella associated protein 20)
- HMBS (hydroxymethylbilane synthase)
- PCBD1 (pterin-4 alpha-carbinolamine dehydratase 1)
- ALAD (aminolevulinate dehydratase)
- AVP (arginine vasopressin)
- INTS8 (integrator complex subunit 8)
- ALAS1 (5'-aminolevulinate synthase 1)

Gene set: Acute intermittent porphyria
